KIRREL3 (Homo sapiens): relations recorded in curated interaction databases

KIRREL3 interacts with ATP1B1 (IntAct) [PMID 25902260]; CASK (IntAct) [PMID 19012874]; EZR (IntAct) [PMID 34799561]; HNRNPH1 (BioGRID) [PMID 26760575]; MYO16 (IntAct) [PMID 25902260]; NPHS2 (HPRD) [PMID 12424224]; PALS1 (IntAct) [PMID 34799561]; RDX (IntAct) [PMID 34799561]; SHMT2 (IntAct) [PMID 25902260]; UFC1 (IntAct) [PMID 25902260].